cardiac myofibril assembly (GO:0055003)
Mus musculus, miEAA, GO Annotations indirect mature

microRNAs (25):
- mmu-miR-668-3p
- mmu-miR-133a-3p
- mmu-miR-5107-5p
- mmu-miR-340-5p
- mmu-miR-223-3p
- mmu-miR-29b-1-5p
- mmu-miR-30e-5p
- mmu-miR-149-5p
- mmu-miR-200a-3p
- mmu-miR-124-3p
- mmu-miR-3473d
- mmu-miR-1a-3p
- mmu-miR-150-5p
- mmu-miR-362-5p
- mmu-miR-219a-5p
- mmu-miR-674-5p
- mmu-miR-501-5p
- mmu-miR-301b-3p
- mmu-miR-24-3p
- mmu-miR-29a-3p
- mmu-miR-141-3p
- mmu-miR-363-5p
- mmu-miR-590-3p
- mmu-miR-125b-1-3p
- mmu-let-7b-5p
